Organism: Homo sapiens
Source: Enrichr library TRRUST Transcription Factors 2019
Set type: curated targets of a transcription factor
Resource: https://www.grnpedia.org/trrust/

Genes (9):
HPSE2, EPHB2, ATM, IRAG1, RRAS2, NFKB1, ABL2, SSPN, MADCAM1

Gene set: BTF3 human
